microRNA set: positive regulation of forebrain neuron differentiation (GO:2000979)
Species: Mus musculus
Database: miEAA, GO Annotations indirect mature

microRNAs (2):
mmu-miR-124-3p mmu-miR-181a-5p
